# UTP binding

Organism: Mus musculus
Source: Gene Ontology annotations
Aspect: molecular function
Evidence codes: IEA electronic annotation; ISO sequence orthology; ISS sequence or structural similarity

Binding to UTP, uridine 5'-triphosphate.

Genes annotated directly (4):
- Cad (carbamoyl-phosphate synthetase 2, aspartate transcarbamylase, and dihydroorotase): enables, ISO
- Hsp90aa1 (heat shock protein 90, alpha (cytosolic), class A member 1): enables, ISO; IEA
- Hsp90ab1 (heat shock protein 90 alpha (cytosolic), class B member 1): enables, ISO
- Mtpap (mitochondrial poly(A) polymerase): enables, ISS; IEA; ISO

Identifier: GO:0002134
Parent terms: is a pyrimidine ribonucleotide binding; is a anion binding
